Transcription factor: MLXIPL (MLX interacting protein like)
Species: Homo sapiens
Database: ChEA3 tissue library, muscle
Content: genes co-expressed with the factor in samples of this tissue

Co-expressed genes (300):
SLC29A2, TRIM7, MAOB, SEMA6C, CNKSR1, TRIM54, COX6A2, KCNT1, ADSS1, GPT, ACADVL, CAMK2B, LDHD, SBK1, ARHGEF15, PERM1, DENND4B, CLCN1, ECH1, ASB10, UCKL1, BTNL9, SCN1B, CBX7, DGKZ,
PLCD4, USP2, FXYD1, TMEM143, HSF4, PPM1J, CRAT, ECHDC2, PFKFB1, PLIN5, CYTH1, KCNA7, UBAC1, P2RY2, ADHFE1, RASA4, CD300LG, TRIP10, KLHL38, TMOD4, HHATL, NOL3, PPP1R1A, MBP, GPIHBP1,
DYRK1B, ADCY4, MAU2, SYPL2, FHOD1, ANKRD23, EEF1A2, FHL3, PDE4A, IPO13, DMTN, ANK1, TMEM273, ACADS, GAMT, CARNS1, OGDH, COQ10A, MAPT, MEF2D, GYS1, LGI4, PDK2, MAMSTR, RNF157,
RNF123, S100A1, ALDH1L1, AKAP1, PACSIN3, KANK3, HOOK2, COQ8A, TCAP, CPT1B, RPL3L, STAC3, LBX1, ARX, LRRC20, PROB1, MACROD1, SEC31B, ZNF784, TBX1, RGMA, CHCHD10, ACSS2, RAPGEF3, CKMT2,
ENGASE, ACO2, RORC, SH2B2, PHKG1, GOT2, SLC25A42, ATXN7L2, PNPLA7, RTN2, KCNJ11, DBNDD2, CLUH, HYAL1, NEURL1, MYOZ3, ALDH5A1, DVL1, COQ9, SNRNP35, PYGM, HADH, TECR, ACHE, SGCA,
CACNG1, DNAJB6, TMEM52, SEMA4D, SCARF1, RXRA, EEPD1, IMPA2, KAT8, SLC38A3, FAM50B, GIMAP7, CACNB1, TCEA3, C6orf136, CTDNEP1, SLC36A2, VPS4A, SDHA, SLC2A4, GIMAP1, TOB2, GIMAP8, ARAF, TNNT1,
NATD1, SCN4A, CNNM4, PGAM2, SYNPO, C22orf39, HIF1AN, MYOZ1, CRY2, NDUFV1, PLPP7, TAFAZZIN, IDH2, PEBP4, DUSP26, UBE2D4, MDH2, FBP2, NDUFB10, CRYAB, WDR62, NFATC1, PARVB, TMEM38A, SAMM50,
GMPR, CACNG6, D2HGDH, GPT2, ASB12, STIM1, DGLUCY, RILP, GIMAP6, TMEM201, ESAM, FOXO4, CBFA2T3, MYLK2, NFIC, RSAD1, CCDC28B, SUOX, MAPK12, DIPK2B, EZH1, NDRG2, ARHGEF10L, CLIC5, SLC27A1,
MOB3C, KCNJ12, NMNAT3, C10orf71, TRAPPC9, PTP4A3, KIF1C, SCN4B, MLXIP, TBC1D17, NOS1, EPS15L1, RPUSD4, TDRD10, UQCC1, HADHB, CIMIP2B, HEXD, CS, ZNF76, FITM1, TOB1, H1-9P, MYL2, SH2D3C,
HAGH, CORO6, RAD23A, DYNLL2, SIRT5, BCL6, LINGO4, RASA4B, CA4, TUBA8, FYCO1, DUSP29, GBX1, MRPS25, INTS11, WDTC1, SEMA3G, NLRX1, HOXC10, DNAJB5, LRRC14B, MN1, AGPAT3, RMND5B, ART1,
TEF, ATP1A2, POU6F1, ALS2CL, MRPL38, TNNI2, PTPN3, JPH1, AKT2, ST6GALNAC2, TFEB, CIROZ, ICAM2, C19orf47, CUTC, ILRUN, FEM1A, PLA2G4F, PADI2, ECSIT, STAT5B, FAAH, SLC25A11, CLYBL, CHRNA10,
SDHC, NDUFS2, CLEC14A, DNAJA3, ATP5F1D, PRICKLE3, PHYH, ASB8, MYADML2, ENDOG, GPR157, USF2, NDUFA10, ACSS1, FBXW4, BCKDHA, MLLT6, PER1, DOP1B, GPD1, PGM1, MECR, SMTNL2, UBE2QL1, AQP7
